# pyridoxine biosynthetic process

Organism: Escherichia coli K-12
Source: Gene Ontology annotations
Aspect: biological process
Evidence codes: IBA biological aspect of ancestor; IDA direct assay; IEA electronic annotation; IMP mutant phenotype

The chemical reactions and pathways resulting in the formation of pyridoxine, 2-methyl-3-hydroxy-4,5-bis(hydroxymethyl)pyridine, one of the vitamin B6 compounds.

Genes annotated directly (7):
- dxs (1-deoxy-D-xylulose-5-phosphate synthase): acts upstream of or within, IDA PMID:9482846
- epd (D-erythrose-4-phosphate dehydrogenase): acts upstream of or within, IMP PMID:9696782 | involved in, IEA
- pdxA (4-hydroxythreonine-4-phosphate dehydrogenase): acts upstream of or within, IMP PMID:1537800; IMP PMID:2670894 | involved in, IBA; IEA
- pdxB (erythronate-4-phosphate dehydrogenase): acts upstream of or within, IMP PMID:3029017; IMP PMID:374678 | involved in, IEA; IBA
- pdxH (pyridoxine/pyridoxamine 5'-phosphate oxidase): involved in, IEA
- pdxJ (pyridoxine 5'-phosphate synthase): acts upstream of or within, IMP PMID:1537799 | involved in, IEA; IBA
- serC (phosphoserine/phosphohydroxythreonine aminotransferase): involved in, IEA

Identifier: GO:0008615
Synonyms: pyridoxine anabolism; pyridoxine biosynthesis; pyridoxine formation; pyridoxine synthesis
Parent terms: is a pyridoxine metabolic process; is a vitamin B6 biosynthetic process
